Relations of Homo sapiens KRTAP13-1 in curated interaction databases, through Pathway Commons

KRTAP13-1 interacts with ARMC7 (BioGRID) [PMID 32296183]; ATXN1L (BioGRID) [PMID 32296183]; BAG4 (BioGRID) [PMID 32296183]; BANF2 (BioGRID) [PMID 32296183]; BCL6 (BioGRID) [PMID 32296183]; CFAP206 (BioGRID) [PMID 25416956]; CHRD (BioGRID) [PMID 32296183]; COL8A1 (BioGRID) [PMID 32296183]; CRACR2A (BioGRID) [PMID 32296183]; FAM221B (BioGRID) [PMID 32296183]; GLRX3 (BioGRID) [PMID 25416956]; KLHL38 (BioGRID) [PMID 32296183]; KRT34 (BioGRID) [PMID 32296183]; KRTAP10-3 (BioGRID) [PMID 25416956]; KRTAP10-5 (BioGRID) [PMID 32296183]; KRTAP12-3 (BioGRID) [PMID 32296183]; KRTAP9-2 (BioGRID) [PMID 32296183]; KRTAP9-3 (BioGRID) [PMID 32296183]; KRTAP9-8 (BioGRID) [PMID 32296183]; LONRF1 (BioGRID) [PMID 25416956, 32296183]; MAPKBP1 (BioGRID) [PMID 32296183]; MEIS2 (BioGRID) [PMID 32296183]; NEK6 (BioGRID) [PMID 32296183]; NMUR2 (BioGRID) [PMID 25416956]; NOXA1 (BioGRID) [PMID 32296183].
KRTAP13-1 interacts with OTX1 (BioGRID) [PMID 32296183]; PITX1 (BioGRID) [PMID 32296183]; POU4F2 (BioGRID) [PMID 32296183]; PROP1 (BioGRID) [PMID 32296183]; PRR13 (BioGRID) [PMID 32296183]; PSPC1 (BioGRID) [PMID 25416956]; RANBP3 (BioGRID) [PMID 32296183]; RBPMS (BioGRID) [PMID 27107012]; RIN1 (BioGRID) [PMID 26871637]; SCAMP1 (BioGRID) [PMID 25416956]; STK16 (BioGRID) [PMID 25416956, 32296183]; TBC1D10C (BioGRID) [PMID 25416956]; TBX6 (BioGRID) [PMID 32296183]; TEKT4 (BioGRID) [PMID 32296183]; TNS2 (BioGRID) [PMID 27107012, 32296183]; UBQLN2 (BioGRID) [PMID 32296183]; VENTX (BioGRID) [PMID 32296183]; YTHDF1 (BioGRID) [PMID 32296183].